Phenotype: abnormally incomplete structure of tail
Species: Xenopus laevis
Database: Xenbase phenotype annotations
Description: Abnormal(ly) incomplete structure of tail (Temporary definition).
Identifier: XPO:0115553

Genes whose perturbation gives this phenotype (4):
- pou5f3.2.L (POU class 5 homeobox 3, gene 2 L homeolog): morpholino injection PMID:16860542
- pou5f3.2.S (POU class 5 homeobox 3, gene 2 S homeolog): morpholino injection PMID:16860542
- pou5f3.3.L (POU class 5 homeobox 3, gene 3 L homeolog): morpholino injection PMID:16860542
- pou5f3.3.S (POU class 5 homeobox 3, gene 3 S homeolog): morpholino injection PMID:16860542
